GO term: ligand-gated sodium channel activity
Species: Homo sapiens
Database: Gene Ontology annotations
Description: Enables the transmembrane transfer of a sodium ion by a channel that opens when a specific ligand has been bound by the channel complex or one of its constituent parts.
Identifier: GO:0015280
Parent terms: is a sodium channel activity; is a ligand-gated monoatomic cation channel activity
Child terms with annotated genes: kainate selective glutamate receptor activity (5); pH-gated sodium channel activity (2)
Aspect: molecular function
Evidence codes: IBA biological aspect of ancestor; IDA direct assay; IEA electronic annotation; TAS traceable author statement

Genes annotated directly (5):
- ASIC4 (acid sensing ion channel subunit family member 4): contributes to, IBA
- GRIN1 (glutamate ionotropic receptor NMDA type subunit 1): enables, IDA PMID:21376300
- SHROOM2 (shroom family member 2): enables, TAS PMID:7795590
- TPCN1 (two pore segment channel 1): enables, IDA PMID:23063126; IDA PMID:24776928; IEA
- TPCN2 (two pore segment channel 2): enables, IDA PMID:23063126; IDA PMID:30860481; IDA PMID:32167471; IBA; 1 more

Genes annotated directly: contributes to, IBA | enables, IEA (8):
ASIC1, ASIC5, SCNN1B, SCNN1G, SCNN1D, ASIC2, SCNN1A, ASIC3

Complexes and other annotated entities (3):
- Amiloride-sensitive sodium channel complex, alpha-beta-gamma: enables, IDA PMID:16423824
- Amiloride-sensitive sodium channel complex, delta-alpha-beta-gamma: enables, IDA PMID:16423824
- Amiloride-sensitive sodium channel complex, delta-beta-gamma: enables, IDA PMID:16423824

Further genes annotated to more specific terms (5):
- GRIK1 (glutamate ionotropic receptor kainate type subunit 1)
- GRIK2 (glutamate ionotropic receptor kainate type subunit 2)
- GRIK3 (glutamate ionotropic receptor kainate type subunit 3)
- GRIK4 (glutamate ionotropic receptor kainate type subunit 4)
- GRIK5 (glutamate ionotropic receptor kainate type subunit 5)
